Transcription factor: ZBTB18 (zinc finger and BTB domain containing 18)
Species: Homo sapiens
Database: ChEA3 tissue library, circulatory
Content: genes co-expressed with the factor in samples of this tissue

Co-expressed genes (300):
CTNNB1, RAB33B, GABPB1, SERPINB9, GIPC2, RIN2, NLK, PRKX, ICA1, SNTB2, TGIF2, DCUN1D3, YY1, GFOD1, SPAST, DIPK2A, ADAM17, ARPP19, ATF6, ABL2, SCD5, ZC3HAV1L, RAPGEF4, DDX52, TMEM64,
SUDS3, ZBTB14, RAB3D, CDS2, ZNF22, MYCT1, USP31, MARCKS, VMA21, INTS3, EEF2K, NHSL1, ST6GALNAC3, IRGQ, TP53INP1, LNX2, ETV6, PRKCH, CASP10, MEX3D, INTS2, YPEL2, SH3BGRL2, CPPED1, SNRK,
CSNK1A1, C2orf68, RAPGEF5, ERC2, MECOM, FEM1A, FMNL3, FNBP1L, RELL1, TBCCD1, MGAT4A, LY75, PTCHD4, GPRASP3, FUT1, DNMT3A, ZDHHC2, RNF2, PUS7, PREX2, ZBTB8A, RP11-24B13.2, LRRC1, SMU1, TFPI,
MYO5C, PPP3CA, BCL10, CDC42BPA, PELI2, ZNF486, RNF144B, ZBTB34, RAP2B, USP6NL, EHD4, MTR, DOCK4, RP11-382A20.3, ACVR2B, CLEC1A, TACC1, RFTN2, ELK4, SLAIN1, FAM174B, RP11-722G7.1, IL1RAPL1, SH3BP2, CCDC117,
SHE, CARD8, PGM2L1, TEX15, PPM1D, KSR2, RNF152, FOXK1, TAL1, SLX4IP, TTL, POMK, SET, TRIM5, NUP43, TAF8, CRIM1, CDKAL1, THSD7A, DDX6, NAA30, ANKRD46, ZBTB46, USHBP1, ZBTB3,
ZNF286A, STRN3, GAN, SLC25A51, PRELID2, MTA2, CCNJ, MAST4, ATP6V0A2, STYX, HOXA5, GLCE, CIPC, FANCF, ACVRL1, RGS12, ORC2, TDRP, ZC3HAV1, RUNX1T1, PLEKHG1, F11R, MYEF2, MDM2, DHTKD1,
USP25, STAU2, RC3H1, TMEM170A, ZXDB, FRMD4B, CTBP1, ASGR1, RPS6KA3, RP11-111F16.2, KLHL3, ST8SIA4, PLAG1, SENP5, TOR1AIP2, ZNF285, FOLH1, CNTNAP3B, VSIG10, ZDHHC21, MARCKSL1P2, ZNF2, HOMEZ, ZNF280C, FAM171B,
NOL9, CADPS2, TRIM13, ST3GAL2, ZNF518B, FRMD5, SAMD12, ARL15, SLC4A1, LRRC8C, ZNF286B, NOL4L, PAN3, MGA, DCP1A, PLD1, FKBP1C, ARK2C, SENP2, LRATD2, HHIP, MEI4, TCF4, PTPRB, RHOB,
RAD52, SASH1, CALCRL, LEAP2, ABHD17B, CASKIN1, GOLPH3L, SLITRK1, SCARF1, SHISA2, EPHA4, STX6, ETNK1, AC008686.1, WDR27, DFFB, SLC30A7, COG8, LPCAT2, RO60, KBTBD6, WWC3, FKBP9P1, ZNF284, LETM1,
DGKE, KRABD2, CNOT7, FAM110D, GPR37L1, CCDC85A, MMRN2, AGPAT5, SHROOM4, LIX1L, EOGT, TMPPE, DNAJA2, FAM124A, GMEB1, ITPRIPL1, PIGM, METTL2A, PDGFA, GATAD2B, EXOC8, IBA57, CHD7, TMTC3, AGFG2,
ZNF713, ATL3, SAMD5, FZD5, ASPHD2, MOBP, ZNF786, CCDC88C, ITPR2, ZNF268, RHOXF2, METTL9, RHOXF2B, RASSF3, FAM74A4, SLC4A8, GCM1, REEP3, RTL10, ZNF462, PLEKHA8, OR7E116P, ANKRD40, RAP2C, LDLRAD1,
PHACTR2, KLF3, LYRM1, PEDS1, KLLN, ZNF792, CFAP251, SRGAP2B, PDCL, RC3H2, SENP7, RP11-776A13.4, GRAMD1C, HOXA3, RPSAP36, NCK1, LMBR1, KLHL4, LBR, KCNT1, MOCS3, C12orf60, RP11-358L22.2, PEAK3, ZBTB33
